11-beta-hydroxysteroid dehydrogenase (NADP+) activity
Gallus gallus, Gene Ontology annotations

Catalysis of the reaction: an 11-beta-hydroxysteroid + NADP+ = an 11-oxosteroid + NADPH + H+.

Identifier: GO:0070524
Parent terms: is a steroid dehydrogenase activity, acting on the CH-OH group of donors, NAD or NADP as acceptor
Child terms with annotated genes: cortisol dehydrogenase (NADP+) activity (1)
Aspect: molecular function
Evidence codes: IBA biological aspect of ancestor; IEA electronic annotation

Genes annotated directly (2):
- HSD11B1A (hydroxysteroid 11-beta dehydrogenase 1A): enables, IEA; IBA
- HSD11B1B (hydroxysteroid 11-beta dehydrogenase 1B): enables, IEA; IBA

Further genes annotated to more specific terms (1):
HSD11B1L
